Gene set: GOBP_ORGANOPHOSPHATE_CATABOLIC_PROCESS
Species: Mus musculus
Database: MSigDB 2026.2.Mm, GO biological process
Description: organophosphate catabolic process
Exact source: GO:0046434

Members (272):
Abcd1, Abhd12, Abhd12b, Abhd16a, Abhd16b, Abhd6, Acat1, Acot2, Acot7, Actn3, Ada, Adpgk, Aldoa, Aldoart2, Aldob, Aldoc, Alpi, Ampd3, Angptl3, Aox1, Apoa2, Apoc1, Apoc2, App, Arl2,
Arnt, Art2b, Asah1, Bcl2l13, Bpgm, Cant1, Cbfa2t3, Cda, Cnp, Col6a1, Dctpp1, Ddit4, Dera, Dnph1, Dpyd, Dpys, Dut, Eif6, Eno1, Eno2, Eno3, Eno4, Enpp1, Enpp2, Enpp5,
Enpp7, Entpd1, Entpd2, Entpd3, Entpd4, Entpd5, Entpd6, Entpd7, Entpd8, Ep300, Esrrb, Etnppl, Fabp1, Fbp1, Fhit, Fitm2, Fkrp, Flcn, Foxk1, Foxk2, Gale, Galk1, Galt, Gapdh, Gapdhrt,
Gapdhrt2, Gapdhs, Gck, Gda, Gdpd1, Gdpd3, Git1, Gm45837, Gmpr2, Gnat1, Gpcpd1, Gpd1, Gpd1l, Gpi1, Gpr87, Hdac4, Hddc2, Hif1a, Hint1, Hk1, Hk2, Hk3, Hkdc1, Hprt1, Hspa12a,
Htr2a, Idh1, Ier3, Ifng, Igf1, Il3, Inpp5f, Ins1, Ins2, Insr, Itpa, Jmjd8, Khk, Ldlr, Lipa, Lipc, Mfsd8, Mir1a-1, Mir1a-2, Mlst8, Mlxipl, Mlycd, Mmut, Mpi, Mtch2,
Mtor, Mttp, Myc, Myog, Ncf1, Ncf2, Ncor1, Nme1, Nnmt, Nt5c, Nt5c1a, Nt5c1b, Nt5c2, Nt5c3, Nt5e, Nt5el, Nt5m, Ntsr1, Nudt10, Nudt11, Nudt12, Nudt15, Nudt16, Nudt17, Nudt18,
Nudt19, Nudt3, Nudt4, Nudt5, Nudt7, Nudt8, Nudt9, Nupr1, Ogt, P2rx7, Pank4, Parp14, Pde10a, Pde1a, Pde4a, Pde4b, Pde4c, Pde4d, Pde5a, Pde7a, Pde7b, Pde8a, Pde8b, Pde9a, Pdxp,
Pemt, Pfkfb1, Pfkfb2, Pfkfb3, Pfkfb4, Pfkl, Pfkm, Pfkp, Pgam1, Pgam2, Pgk1, Pgk2, Pklr, Pkm, Pla2g10, Pla2g15, Pla2g1b, Pla2g2c, Pla2g4a, Pla2g4b, Pla2g4c, Pla2g4d, Pla2g4e, Pla2g4f, Pla2g5,
Pla2g6, Pla2g7, Plb1, Plcb1, Plcb3, Plcg1, Plcg2, Pld1, Pld2, Plpp6, Pnliprp2, Pnp, Pnpla7, Pnpla8, Pon1, Ppara, Ppargc1a, Ppp2ca, Prdx6, Prdx6b, Prkaa1, Prkaa2, Prkaca, Prkag1, Prkag2,
Prkag3, Prkcd, Prxl2c, Psap, Psen1, Pten, Ran, Rasl2-9, Rptor, Samhd1, Sarm1, Scarb1, Sirt6, Slc2a6, Slc4a1, Slc4a4, Smpd1, Smpd2, Smpd3, Smpd4, Smpd5, Smpdl3b, Src, Stat3, Synj1,
Synj2, Tigar, Tkfc, Tpi1, Trex1, Trim63, Tymp, Uchl1, Ucp2, Uox, Upb1, Upp1, Upp2, Urad, Urah, Vcp, Vnn1, Xdh, Xpo4, Yap1, Zbtb20, Zbtb7a
